# amino acid metabolism variant

Organism: Caenorhabditis elegans
Source: WormBase phenotype annotations

Animals exhibit variations in any process that involves the maintenance, biosynthesis or accumulation of amino acids within the organism or cell compared to control.

Genes whose perturbation gives this phenotype (6):
- bcat-1 (Branched-chain-amino-acid aminotransferase, cytosolic): (RNAi) WBPaper00048923
- dbt-1 (Lipoamide acyltransferase component of branched-chain alpha-keto acid dehydrogenase complex, mitochondrial): (allele) WBPaper00048986; (RNAi) WBPaper00048986
- haly-1 (Histidine ammonia-lyase): (allele) WBPaper00038278
- pept-1 (Peptide transporter family 1): (allele) WBPaper00045460
- pdha-1 (Pyruvate dehydrogenase E1 component subunit alpha;putative pyruvate dehydrogenase E1 component subunit alpha, mitochondrial): (RNAi) WBPaper00044730
- oatr-1 (putative ornithine aminotransferase, mitochondrial): (RNAi) WBPaper00040135

Identifier: WBPhenotype:0002255
Parent terms: is a metabolic pathway variant
